export across plasma membrane
Gallus gallus, Gene Ontology annotations

The directed movement of some substance from inside of a cell, across the plasma membrane and into the extracellular region.

Identifier: GO:0140115
Parent terms: is a transmembrane transport; is a export from cell
Child terms with annotated genes: sodium ion export across plasma membrane (6); potassium ion export across plasma membrane (9); manganese ion export across plasma membrane (1); zinc export across plasma membrane (1); phosphate ion export across plasma membrane (1); iron ion export across plasma membrane (1); calcium ion export across plasma membrane (4); xenobiotic detoxification by transmembrane export across the plasma membrane (6)
Aspect: biological process
Evidence codes: IEA electronic annotation

Genes annotated directly: involved in, IEA (7):
- ABCA1 (ATP binding cassette subfamily A member 1)
- SLC27A1 (solute carrier family 27 member 1)
- ABCC5 (ATP binding cassette subfamily C member 5)
- ABCG2 (ATP binding cassette subfamily G member 2)
- ABCC1 (ATP binding cassette subfamily C member 1)
- SLC29A4 (solute carrier family 29 member 4)
- ABCB1LA (ATP-binding cassette, sub-family B (MDR/TAP), member 1-like A)

Further genes annotated to more specific terms (28):
ATP12A, ATP1A1, ATP1A2, ATP1A3, ATP1B1, ATP1B3, COX16, KCNE1, KCNE2, KCNE3, KCNE4, KCNE5, KCNH2, KCNK18, KCNQ1, KCNT2, OSCP1, RALBP1, SLC22A18, SLC24A4, SLC30A10, SLC35G1, SLC40A1, SLC47A1, SLC47A2,
SLC8A2, TMEM163, XPR1
